Relations of Homo sapiens QTRT1 in MSigDB transcription factor motif sets, through Pathway Commons

QTRT1 has its expression controlled by ARNT; MAX; MYC; RFX1; SREBF1.